Organism: Homo sapiens
Source: Rat Genome Database disease ontology annotations
Evidence codes: ISO sequence orthology

Genes annotated directly (2):
- TLR2 (toll like receptor 2): ISO PMID:22209940
- TLR4 (toll like receptor 4): ISO PMID:22209940

Disease: hymenolepiasis
A parasitic helminthiasis infectious disease that involves infection of the bowel by Hymenolepis nana or Hymenolepis diminuta. The symptoms include diarrhea, gastrointestinal discomfort, itchy anus, poor appetite and weakness.
Identifier: DOID:10074
Synonyms: dwarf tapeworm infection; Hymenolepiases; Hymenolepis Infection; Hymenolepis Infections; hymenolepis infectious disease
Parent terms: is a parasitic helminthiasis infectious disease; is a Cestode Infections
